Gene set: LUDLU1 LUNG
Species: Homo sapiens
Database: Enrichr library Cancer Cell Line Encyclopedia
Set type: genes highly expressed in a cancer cell line relative to other lines
Resource: https://portals.broadinstitute.org/ccle/home

Genes (115):
S100A8, ZNF750, OSGIN1, KIAA0319, S100A12, SPESP1, SLC6A14, MFF, ZSCAN1, AQP3, NPR3, SOX15, ADH7, SRD5A1, DSG3, LOC284751, THBD, LOC100505664, PI3, ABHD1, PNLIPRP2, NR0B1, FZD10-AS1, LOC201651, GSDMC,
HAL, KRT6A, FAT2, TREML3P, KRT83, UPK1B, ABCC2, RIT1, ABITRAM, PIGO, RAB10, NRG4, C4orf17, TDP2, AADAC, ARHGEF39, AGFG1, S100A9, RHCG, SERPINB13, ABCA4, DUOX1, CYP4F11, B4GALT1, ERC2,
TPRXL, VSIG10L, DSC3, CMAHP, BAG1, SERPINB3, SCGB1A1, UBE3C, APTX, LOC100506834, KRT4, RASSF10, CLCA2, TENT4A, POU2AF3, STOML2, JAKMIP3, LOC440173, UGT1A8, TMPRSS11E, SERPINB4, NAMPT, NMB, LOC100270804, LOC100505668,
TREM1, VCP, FZD10, NAA20, HRG, EDA, POU2AF2, CABYR, SMOX, NSUN2, KRT78, NECAB2, MDGA1, ADH1C, FMO9P, LOC126536, STEAP4, PF4, NOS1, LOC339400, PLA2G4F, IRX4, SOST, SLC2A9, SLC39A6,
DEFB1, MIR205, LOC100292680, CYP4F2, CHP2, CATSPERZ, LOC100287765, ANXA10, TMEM270, CAPNS2, C1orf56, ZNF746, FAM90A1, LRP1B, EXD1
